RPL9P8 (Homo sapiens): relations recorded in curated interaction databases

RPL9P8 interacts with AAR2 (BioGRID) [PMID 28515276]; ACE2 (BioGRID) [PMID 36057605]; AGR2 (BioGRID) [PMID 30575818]; AHSA1 (BioGRID) [PMID 26693507]; ANKRD55 (BioGRID) [PMID 31620119]; ANLN (BioGRID) [PMID 31586073]; ARAP1 (BioGRID) [PMID 35831314]; ARF1 (BioGRID) [PMID 35844135]; ARF4 (BioGRID) [PMID 35844135]; ARIH2 (BioGRID) [PMID 31253590]; ARL10 (BioGRID) [PMID 35844135]; ARL15 (IntAct) [PMID 16169070]; ARL8B (BioGRID) [PMID 35844135]; ATF1 (BioGRID) [PMID 25192599]; ATG13 (BioGRID) [PMID 35271311]; ATG4B (BioGRID) [PMID 35271311]; AURKB (BioGRID) [PMID 31586073]; BACH2 (IntAct/BioGRID) [PMID 32296183]; BAG1 (BioGRID) [PMID 34428256]; BAP1 (BioGRID) [PMID 35446349]; BICDL2 (IntAct/BioGRID) [PMID 32296183]; BIRC3 (BioGRID) [PMID 30948266]; BMI1 (IntAct) [PMID 34316702]; BMP4 (BioGRID) [PMID 27684187]; BRCA1 (BioGRID) [PMID 26831064].
RPL9P8 interacts with BRD4 (BioGRID) [PMID 31239290]; BTF3 (BioGRID) [PMID 33644029]; CALCOCO2 (IntAct/BioGRID) [PMID 25416956]; CAND1 (IntAct/BioGRID) [PMID 21145461]; CAPRIN1 (BioGRID) [PMID 35271311]; CAPZB (BioGRID) [PMID 35271311]; CBY2 (IntAct/BioGRID) [PMID 25416956]; CCDC184 (IntAct/BioGRID) [PMID 25416956, 32296183]; CCDC8 (BioGRID) [PMID 24711643]; CCNF (BioGRID) [PMID 33729478]; CDC34 (BioGRID) [PMID 29564676]; CDC5L (BioGRID) [PMID 26344197]; CENPQ (IntAct/BioGRID) [PMID 26496610]; CEP63 (IntAct) [PMID 35709258]; CEP76 (IntAct/BioGRID) [PMID 25416956, 28514442, 32296183, 33961781]; CFTR (IntAct) [PMID 29924966, 36012204]; CHD3 (BioGRID) [PMID 28977666]; CHD4 (BioGRID) [PMID 28977666]; CHMP4C (BioGRID) [PMID 31586073]; CIAO1 (BioGRID) [PMID 37689310]; CIT (BioGRID) [PMID 31586073]; CLUH (BioGRID) [PMID 35831314]; CMTR1 (BioGRID) [PMID 30320910]; COIL (BioGRID) [PMID 34079125]; COL11A2 (IntAct/BioGRID) [PMID 30021884].
RPL9P8 interacts with COP1 (BioGRID) [PMID 37689310]; COPS5 (IntAct/BioGRID) [PMID 21145461]; CORO1B (BioGRID) [PMID 35831314]; CPSF7 (BioGRID) [PMID 35831314]; CTBP1 (IntAct) [PMID 31041561]; CTCF (BioGRID) [PMID 35271311]; CTNNA3 (IntAct) [PMID 32296183]; CTNNB1 (BioGRID) [PMID 27684187]; CTTN (IntAct/BioGRID) [PMID 32296183]; CUL1 (IntAct/BioGRID) [PMID 21145461]; CUL2 (IntAct/BioGRID) [PMID 21145461]; CUL3 (IntAct/BioGRID) [PMID 21145461, 35563538]; CUL4B (IntAct/BioGRID) [PMID 21145461]; CUL7 (BioGRID) [PMID 24711643]; CYLD (BioGRID) [PMID 27591049]; DCAF12 (BioGRID) [PMID 37689310]; DCUN1D1 (IntAct/BioGRID) [PMID 21145461]; DDRGK1 (BioGRID) [PMID 32807901]; DDX18 (BioGRID) [PMID 26344197]; DDX21 (BioGRID) [PMID 33961781]; DDX27 (BioGRID) [PMID 26344197]; DHPS (IntAct/BioGRID/HPRD) [PMID 16189514, 25416956, 28514442, 32296183, 33961781]; DHX9 (BioGRID) [PMID 22939629]; DNAJC1 (BioGRID) [PMID 33957083]; DNAJC2 (BioGRID) [PMID 33957083].
RPL9P8 interacts with DNAJC25 (BioGRID) [PMID 33957083]; DOT1L (BioGRID) [PMID 35850772]; DRAP1 (IntAct/BioGRID) [PMID 32296183]; DRG1 (BioGRID) [PMID 35271311]; DUX4 (IntAct/BioGRID) [PMID 26816005]; ECT2 (BioGRID) [PMID 31586073]; EED (IntAct/BioGRID) [PMID 24457600, 26496610]; EEF1A1 (BioGRID) [PMID 22939629]; EEFSEC (BioGRID) [PMID 26344197]; EFTUD2 (BioGRID) [PMID 28515276]; EIF2S3 (BioGRID) [PMID 35271311]; EIF4B (BioGRID) [PMID 29228324]; EIF6 (BioGRID) [PMID 22939629, 26344197]; EMC4 (BioGRID) [PMID 27342126]; EMC9 (BioGRID) [PMID 35271311]; ENY2 (BioGRID) [PMID 35271311]; ESR1 (IntAct/BioGRID) [PMID 20348541, 21182205]; EXOSC1 (IntAct/BioGRID) [PMID 26496610]; EZH2 (BioGRID) [PMID 36517590]; FAM9B (IntAct/BioGRID) [PMID 25416956]; FANCD2 (BioGRID) [PMID 31180492]; FAU (IntAct) [PMID 25901680, 29143818]; FBL (BioGRID) [PMID 26344197]; FBXW7 (BioGRID) [PMID 33658012]; FGF11 (BioGRID) [PMID 28027390].
RPL9P8 interacts with FN1 (BioGRID) [PMID 19738201]; FTSJ3 (BioGRID) [PMID 26344197]; FUS (BioGRID) [PMID 25192599]; FZR1 (BioGRID) [PMID 33306668]; G3BP2 (BioGRID) [PMID 35271311]; GABARAP (IntAct) [PMID 20562859]; GABARAPL1 (IntAct) [PMID 20562859]; GABARAPL2 (IntAct) [PMID 20562859]; GNB2 (BioGRID) [PMID 37689310]; GRWD1 (BioGRID) [PMID 29991511]; GSPT1 (BioGRID) [PMID 35271311]; H1-4 (BioGRID) [PMID 33961781]; HDAC4 (BioGRID) [PMID 27684187]; HDAC5 (BioGRID) [PMID 21081666]; HDAC6 (BioGRID) [PMID 35676659]; HEXIM1 (BioGRID) [PMID 29845934]; HEY1 (BioGRID) [PMID 27129302]; HMBOX1 (IntAct/BioGRID) [PMID 25416956, 32296183]; HNRNPU (IntAct/BioGRID) [PMID 26496610]; HOMEZ (IntAct/BioGRID) [PMID 25416956, 32296183]; HSPA1A (BioGRID) [PMID 32687490]; HSPA1B (BioGRID) [PMID 32687490]; HSPA7 (BioGRID) [PMID 32687490]; ICAM1 (BioGRID) [PMID 23463506]; IFI30 (BioGRID) [PMID 35831314].
RPL9P8 interacts with IGSF8 (BioGRID) [PMID 23463506]; ILF2 (BioGRID) [PMID 22939629]; ILF3 (BioGRID) [PMID 22939629, 35271311]; INS (BioGRID) [PMID 32457219]; ITFG1 (BioGRID) [PMID 25437307]; ITGA4 (BioGRID) [PMID 22623428]; JUN (IntAct) [PMID 25609649]; KATNB1 (BioGRID) [PMID 37689310]; KIF14 (BioGRID) [PMID 31586073]; KIF20A (BioGRID) [PMID 31586073]; KIF23 (BioGRID) [PMID 31586073]; KIF2C (IntAct/BioGRID) [PMID 26496610]; KXD1 (IntAct/BioGRID) [PMID 25416956]; LARP7 (BioGRID) [PMID 29845934]; LGALS9 (BioGRID) [PMID 31995728]; LIG1 (BioGRID) [PMID 35831314]; LIN28A (IntAct/BioGRID) [PMID 33961781, 34816099]; LRRC59 (BioGRID) [PMID 32788342]; LRRK2 (IntAct) [PMID 24725412, 31046837]; MAFB (BioGRID) [PMID 31822558]; MAGEB2 (BioGRID) [PMID 33961781]; MAP3K14 (IntAct/BioGRID) [PMID 14743216, 31980649]; MAPT (IntAct) [PMID 26269332, 35063084]; MAX (BIND) [PMID 12808131]; MCM2 (BioGRID) [PMID 25963833].
RPL9P8 interacts with MEN1 (BioGRID) [PMID 35850772]; MEPCE (BioGRID) [PMID 29845934]; METAP2 (BioGRID) [PMID 35271311]; METTL14 (IntAct/BioGRID) [PMID 29507755]; MKI67 (IntAct/BioGRID) [PMID 26949251]; MOCS2 (IntAct/HPRD) [PMID 16169070]; MOV10 (BioGRID) [PMID 22939629]; MRPL16 (BioGRID) [PMID 26344197]; MRPL22 (BioGRID) [PMID 26344197]; MRPS10 (BioGRID) [PMID 22939629]; MRPS11 (BioGRID) [PMID 22939629]; MTUS2 (IntAct/BioGRID) [PMID 25416956]; MYC (BIND/BioGRID) [PMID 12808131, 29467282, 35013218, 36424410]; MYCN (BioGRID) [PMID 35013218]; NAA40 (BioGRID) [PMID 33916271]; NAP1L1 (BioGRID) [PMID 22939629]; NCAPH (BioGRID) [PMID 35271311]; NCL (BioGRID) [PMID 22939629, 27049334]; NDN (BioGRID) [PMID 32529326]; NEDD8 (IntAct) [PMID 18274552]; NEIL1 (BioGRID) [PMID 33961781]; NFX1 (BioGRID) [PMID 31059266]; NLE1 (BioGRID) [PMID 37689310]; NLRP7 (BioGRID) [PMID 33838681]; NOP56 (BioGRID) [PMID 12777385].
RPL9P8 interacts with NPM1 (IntAct/BioGRID) [PMID 26496610]; NPM3 (BioGRID) [PMID 33961781]; NR2C2 (BioGRID) [PMID 30463901]; NTRK1 (BioGRID) [PMID 25921289]; NUDCD2 (BioGRID) [PMID 32665550]; OGT (BioGRID) [PMID 32994395]; PA2G4 (IntAct) [PMID 33479117]; PAK4 (IntAct) [PMID 29100370]; PAN2 (BioGRID) [PMID 23398456]; PCBP1 (BioGRID) [PMID 27684187]; PCDH7 (BioGRID) [PMID 36762613]; PDZD8 (BioGRID) [PMID 35271311]; PHB1 (BioGRID) [PMID 27025967]; PHKA1 (BioGRID) [PMID 22939629]; PIH1D1 (BioGRID) [PMID 28515276]; PINK1 (BioGRID) [PMID 31300519]; PLEKHA4 (BioGRID) [PMID 31091453]; PLRG1 (BioGRID) [PMID 22939629]; PNMA2 (IntAct/BioGRID) [PMID 25416956, 32296183]; PNMA8A (BioGRID) [PMID 33961781]; POLR1A (BioGRID) [PMID 26344197]; POLR1B (BioGRID) [PMID 26344197]; PPARG (BioGRID) [PMID 30699358]; PPIE (BioGRID) [PMID 27684187]; PPP1CC (BioGRID) [PMID 30344098].
RPL9P8 interacts with PPP1R27 (IntAct/BioGRID) [PMID 32296183]; PPT1 (BioGRID) [PMID 26217791]; PRC1 (BioGRID) [PMID 31586073]; PRKN (BioGRID) [PMID 32929329, 35256949, 35509820]; PRKRA (BioGRID) [PMID 33961781]; PRNP (BioGRID) [PMID 36543142]; PRPF8 (BioGRID) [PMID 28515276]; PSAP (BioGRID) [PMID 35831314]; PSPC1 (BioGRID) [PMID 35271311]; PSTPIP1 (IntAct/BioGRID) [PMID 32296183]; PTBP3 (IntAct) [PMID 22575643]; PXN (BIND) [PMID 15163412]; PYHIN1 (BioGRID) [PMID 28077445]; QKI (BioGRID) [PMID 34133714]; RACK1 (IntAct/BioGRID) [PMID 25901680, 29143818, 35271311]; RALY (IntAct/BioGRID) [PMID 32296183]; RARA (BioGRID) [PMID 26496610]; RBM34 (BioGRID) [PMID 26344197]; RBM39 (BioGRID) [PMID 28302793, 35271311]; RBM42 (BioGRID) [PMID 35271311]; RBM8A (BioGRID) [PMID 35271311]; RC3H1 (BioGRID) [PMID 26170170]; RCHY1 (BioGRID) [PMID 34091597]; RECQL4 (BioGRID) [PMID 29229926]; REST (BioGRID) [PMID 27976729].
RPL9P8 interacts with RHOT2 (BioGRID) [PMID 22939629]; RIN3 (IntAct/BioGRID) [PMID 32552912]; RNF113A (BioGRID) [PMID 35819319]; RNF2 (BioGRID) [PMID 24457600]; RPA1 (BioGRID) [PMID 24332808]; RPA2 (BioGRID) [PMID 24332808]; RPA3 (BioGRID) [PMID 24332808]; RPL10 (IntAct/BioGRID) [PMID 22939629, 26344197, 26496610]; RPL10A (IntAct/BioGRID) [PMID 22939629, 25901680, 26344197, 29143818]; RPL10L (IntAct/BioGRID) [PMID 22939629, 25901680, 29143818, 33479117]; RPL11 (IntAct/BioGRID) [PMID 22939629, 25901680, 26344197, 29143818, 33479117, 35271311 and 1 more]; RPL12 (BioGRID) [PMID 22939629, 26344197, 35831314]; RPL13 (IntAct/BioGRID) [PMID 25901680, 26344197, 29143818, 33479117, 33961781, 35831314]; RPL13A (IntAct/BioGRID) [PMID 25901680, 26344197, 29143818, 33479117, 33961781]; RPL14 (IntAct/BioGRID) [PMID 22939629, 25901680, 26344197, 29143818, 33479117]; RPL15 (IntAct/BioGRID) [PMID 22939629, 25901680, 26344197, 29143818, 33479117]; RPL17 (IntAct/BioGRID) [PMID 22939629, 25901680, 26344197, 29143818, 33479117, 35831314]; RPL18 (IntAct/BioGRID) [PMID 22939629, 25901680, 26344197, 29143818, 33479117]; RPL18A (IntAct/BioGRID) [PMID 22939629, 25901680, 26344197, 29143818, 33479117]; RPL19 (IntAct/BioGRID) [PMID 22939629, 25901680, 26344197, 29143818, 33479117, 35271311]; RPL21 (IntAct/BioGRID) [PMID 22939629, 25901680, 26344197, 29143818, 33479117]; RPL22 (IntAct/BioGRID) [PMID 25901680, 26344197, 29143818, 33479117]; RPL23 (IntAct/BioGRID) [PMID 22939629, 25901680, 26344197, 29143818, 35831314]; RPL23A (IntAct/BioGRID) [PMID 22939629, 25901680, 26344197, 29143818, 33479117]; RPL24 (IntAct/BioGRID) [PMID 22939629, 25901680, 26344197, 29143818, 33479117, 35831314].
RPL9P8 interacts with RPL26 (IntAct) [PMID 25901680, 29143818, 33479117]; RPL26L1 (IntAct/BioGRID) [PMID 28514442]; RPL27 (IntAct/BioGRID) [PMID 22939629, 25901680, 26344197, 29143818, 33479117]; RPL27A (IntAct/BioGRID) [PMID 25901680, 26344197, 29143818, 33479117]; RPL28 (IntAct/BioGRID) [PMID 25901680, 29143818, 33479117, 33961781]; RPL29 (IntAct/BioGRID) [PMID 22939629, 25901680, 26344197, 29143818, 33479117, 35831314]; RPL3 (IntAct/BioGRID) [PMID 22939629, 25901680, 26344197, 29143818, 30021884, 33479117 and 1 more]; RPL30 (IntAct/BioGRID) [PMID 25901680, 26344197, 29143818, 33479117, 35831314]; RPL31 (IntAct/BioGRID) [PMID 22939629, 25901680, 26344197, 29143818, 35831314]; RPL32 (IntAct/BioGRID) [PMID 22939629, 25901680, 26344197, 29143818, 33479117]; RPL34 (IntAct/BioGRID) [PMID 25901680, 26344197, 29143818, 33479117]; RPL35 (IntAct/BioGRID) [PMID 25901680, 26344197, 29143818, 33479117]; RPL35A (IntAct/BioGRID) [PMID 25901680, 26344197, 29143818, 33479117]; RPL36 (IntAct/BioGRID) [PMID 25901680, 26344197, 29143818, 33479117, 33961781]; RPL36A (IntAct) [PMID 25901680, 29143818, 33479117]; RPL37 (IntAct/BioGRID) [PMID 25901680, 29143818, 33479117, 35831314]; RPL37A (IntAct/BioGRID) [PMID 22939629, 25901680, 26344197, 29143818, 33479117]; RPL38 (IntAct/BioGRID) [PMID 25901680, 26344197, 29143818, 33479117]; RPL39 (IntAct/BioGRID) [PMID 25901680, 26344197, 29143818, 33479117]; RPL3L (BioGRID) [PMID 26344197]; RPL4 (IntAct/BioGRID) [PMID 22939629, 25901680, 26344197, 29143818, 33479117, 35271311 and 1 more]; RPL41 (IntAct) [PMID 25901680, 29143818]; RPL5 (IntAct/BioGRID) [PMID 22939629, 25901680, 26344197, 29143818, 33479117, 35271311 and 1 more]; RPL6 (IntAct/BioGRID) [PMID 22939629, 25901680, 26344197, 29143818, 33479117, 35831314]; RPL7 (IntAct/BioGRID) [PMID 22939629, 25901680, 26344197, 29143818, 33479117].
RPL9P8 interacts with RPL7A (IntAct/BioGRID) [PMID 22939629, 25901680, 26344197, 29143818, 33479117, 33961781 and 1 more]; RPL8 (IntAct/BioGRID) [PMID 22939629, 25901680, 26344197, 29143818, 33479117]; RPLP0 (BioGRID) [PMID 22939629, 26344197, 33961781]; RPLP0P6 (BioGRID) [PMID 22939629]; RPLP1 (BioGRID) [PMID 26344197]; RPLP2 (BioGRID) [PMID 26344197]; RPS10 (IntAct/BioGRID) [PMID 22939629, 25901680, 26344197, 29143818]; RPS11 (IntAct/BioGRID) [PMID 22939629, 25901680, 26344197, 29143818]; RPS12 (IntAct/BioGRID) [PMID 22939629, 26344197, 29143818]; RPS13 (IntAct/BioGRID) [PMID 22939629, 25901680, 26344197, 29143818]; RPS14 (IntAct/BioGRID) [PMID 22939629, 25901680, 26344197, 29143818]; RPS15 (IntAct/BioGRID) [PMID 22939629, 25901680, 29143818]; RPS15A (IntAct/BioGRID) [PMID 22939629, 25901680, 26344197, 29143818]; RPS16 (IntAct/BioGRID) [PMID 22939629, 25901680, 26344197, 29143818, 35271311]; RPS17 (IntAct/BioGRID) [PMID 22939629, 25901680, 29143818]; RPS18 (IntAct/BioGRID) [PMID 25901680, 26344197, 29143818]; RPS19 (IntAct/BioGRID) [PMID 22939629, 25901680, 26344197, 29143818]; RPS2 (IntAct/BioGRID) [PMID 22939629, 25901680, 26344197, 29143818]; RPS20 (IntAct/BioGRID) [PMID 22939629, 25901680, 26344197, 29143818]; RPS21 (IntAct/BioGRID) [PMID 22939629, 25901680, 29143818]; RPS23 (IntAct/BioGRID) [PMID 22939629, 25901680, 26344197, 29143818]; RPS24 (IntAct/BioGRID) [PMID 22939629, 25901680, 29143818]; RPS25 (IntAct/BioGRID) [PMID 25901680, 26344197, 29143818]; RPS26 (IntAct/BioGRID) [PMID 22939629, 25901680, 26344197, 29143818]; RPS27 (IntAct/BioGRID) [PMID 25901680, 26344197, 29143818].
RPL9P8 interacts with RPS27A (IntAct/BioGRID) [PMID 22939629, 25901680, 29143818]; RPS27L (BioGRID) [PMID 22939629]; RPS28 (IntAct/BioGRID) [PMID 22939629, 25901680, 29143818]; RPS29 (IntAct/BioGRID) [PMID 25901680, 26344197, 29143818]; RPS3 (IntAct/BioGRID) [PMID 16169070, 22939629, 25901680, 26344197, 29143818]; RPS3A (IntAct/BioGRID) [PMID 22939629, 25901680, 26344197, 29143818]; RPS4X (IntAct/BioGRID) [PMID 22939629, 25901680, 26344197, 29143818]; RPS5 (IntAct/BioGRID) [PMID 22939629, 25901680, 26344197, 29143818]; RPS6 (IntAct/BioGRID) [PMID 22939629, 25901680, 26344197, 29143818]; RPS6KB2 (BioGRID) [PMID 30320934]; RPS7 (IntAct/BioGRID) [PMID 25901680, 26344197, 29143818]; RPS8 (IntAct/BioGRID) [PMID 22939629, 25901680, 26344197, 29143818]; RPS9 (IntAct/BioGRID) [PMID 25901680, 26344197, 29143818]; RPSA (IntAct/BioGRID) [PMID 22939629, 25901680, 26344197, 29143818]; RRP1B (IntAct) [PMID 20926688]; RRP7A (BioGRID) [PMID 26344197]; RRS1 (IntAct/BioGRID) [PMID 28514442]; RUFY1 (BioGRID) [PMID 36282215]; RUVBL2 (BioGRID) [PMID 35831314]; SAR1A (BioGRID) [PMID 35844135]; SEC61B (BioGRID) [PMID 35271311]; SIRT1 (BioGRID) [PMID 33961781]; SIRT6 (BioGRID) [PMID 34244565]; SIRT7 (BioGRID) [PMID 22586326]; SLC25A1 (BioGRID) [PMID 26344197].
RPL9P8 interacts with SLC25A5 (BioGRID) [PMID 22939629]; SMAD2 (IntAct) [PMID 20195357]; SMU1 (BioGRID) [PMID 37689310]; SNAI1 (BioGRID) [PMID 29331416]; SNRNP40 (BioGRID) [PMID 37689310]; SNRNP70 (BioGRID) [PMID 29802200]; SNRPF (IntAct/BioGRID) [PMID 32296183]; SORBS2 (BioGRID/HPRD) [PMID 16169070]; SPRTN (BioGRID) [PMID 33567341]; SREK1IP1 (IntAct/BioGRID) [PMID 32296183]; SRP19 (BioGRID) [PMID 35271311]; SRP68 (BioGRID) [PMID 35271311]; SRP72 (BioGRID) [PMID 35271311]; SRP9 (BioGRID) [PMID 35271311]; SRSF3 (IntAct/BioGRID) [PMID 26344197, 32296183]; STAC3 (IntAct/BioGRID) [PMID 32296183]; STAU1 (BioGRID) [PMID 23125841, 36232890]; STIP1 (BioGRID) [PMID 33239621]; SUPT5H (BioGRID) [PMID 34133714]; TAF1 (BIND) [PMID 12808131]; TAGLN (IntAct) [PMID 32774160]; TARDBP (BioGRID) [PMID 20020773]; TGFB1 (BioGRID) [PMID 27684187]; TIFA (IntAct/BioGRID) [PMID 25416956, 32296183]; TIPARP (BioGRID) [PMID 35439318].
RPL9P8 interacts with TMPO (BioGRID) [PMID 28902428]; TNF (BioGRID) [PMID 27545878]; TNFAIP8L1 (IntAct/BioGRID) [PMID 32296183]; TOP2A (BioGRID) [PMID 35271311]; TPT1 (IntAct/BioGRID) [PMID 27607350, 35271311]; TRIM14 (BioGRID) [PMID 29053956]; TRIM25 (BioGRID) [PMID 29117863]; TRIM28 (BioGRID) [PMID 29955894]; TRIM31 (BioGRID) [PMID 34650049]; TRIM37 (IntAct/BioGRID) [PMID 25416956, 33194618]; TRIM67 (BioGRID) [PMID 36215168]; TUFM (BioGRID) [PMID 22939629]; TXN2 (BioGRID) [PMID 22939629]; UBA52 (IntAct) [PMID 25901680, 29143818, 33479117]; UBALD1 (IntAct/HPRD) [PMID 16169070]; UBC (BioGRID) [PMID 16196087]; UBL4A (BioGRID) [PMID 23246001]; UFL1 (BioGRID) [PMID 32807901]; UGT2A1 (HPRD) [PMID 16169070]; UQCRB (BioGRID) [PMID 22939629]; USO1 (BioGRID) [PMID 32296183]; VASN (BioGRID) [PMID 22939629]; VCAM1 (IntAct/BioGRID) [PMID 19738201, 22623428]; VCP (IntAct/BioGRID) [PMID 25416956, 32296183, 35562734]; VIRMA (BioGRID) [PMID 29507755].
RPL9P8 interacts with VRK1 (BioGRID) [PMID 28927264]; WDR5 (BioGRID) [PMID 33022573, 37689310]; WWP2 (BioGRID) [PMID 31048545]; YAP1 (BioGRID) [PMID 25796446]; ZBTB14 (IntAct/BioGRID) [PMID 25416956]; ZBTB7B (IntAct/BioGRID) [PMID 25416956]; ZBTB8A (IntAct/BioGRID) [PMID 21516116, 25416956, 32296183]; ZC3H18 (IntAct/BioGRID) [PMID 29298432]; ZRANB1 (BioGRID) [PMID 35944360].
RPL9P8 is in a complex with ACTA2 (CORUM) [PMID 12777385]; ACTG2 (CORUM) [PMID 12777385]; BRIX1 (CORUM) [PMID 12777385]; DDX21 (CORUM) [PMID 12777385]; DHX9 (CORUM) [PMID 12777385]; EBNA1BP2 (CORUM) [PMID 12777385]; EEF1A1 (CORUM) [PMID 12777385]; EEF2 (CORUM) [PMID 12777385]; FAU (CORUM) [PMID 14681386]; FBL (CORUM) [PMID 12777385]; GNL3 (CORUM) [PMID 12777385]; H1-10 (CORUM) [PMID 12777385]; H1-3 (CORUM) [PMID 12777385]; H2BC14 (CORUM) [PMID 12777385]; HNRNPA1 (CORUM) [PMID 12777385]; HNRNPM (CORUM) [PMID 12777385]; HNRNPU (CORUM) [PMID 12777385]; IGF2BP1 (CORUM) [PMID 12777385]; ILF2 (CORUM) [PMID 12777385]; ILF3 (CORUM) [PMID 12777385]; LUC7L2 (CORUM) [PMID 12777385]; LYAR (CORUM) [PMID 12777385]; MYBBP1A (CORUM) [PMID 12777385]; NAP1L1 (CORUM) [PMID 12777385]; NCL (CORUM) [PMID 12777385].
RPL9P8 is in a complex with NOLC1 (CORUM) [PMID 12777385]; NOP56 (CORUM) [PMID 12777385]; NOP58 (CORUM) [PMID 12777385]; NPM1 (CORUM) [PMID 12777385]; PWP1 (CORUM) [PMID 12777385]; RBM28 (CORUM) [PMID 12777385]; RNA28S5 (IntAct) [PMID 14681455, 25901680, 26684695, 30075139, 34081545, 36517592]; RNA5-8S5 (IntAct) [PMID 14681455, 25901680, 26684695, 30075139, 34081545, 36517592]; RNA5S17 (IntAct) [PMID 14681455, 25901680, 26684695, 30075139, 34081545, 36517592]; RPL10 (IntAct/CORUM) [PMID 12777385, 14681386, 14681455, 25901680, 26684695, 30075139 and 2 more]; RPL10A (IntAct/CORUM) [PMID 12777385, 14681386, 14681455, 25901680, 26684695, 30075139 and 2 more]; RPL10L (IntAct) [PMID 14681455, 25901680, 30075139]; RPL11 (IntAct/CORUM) [PMID 12777385, 14681386, 14681455, 25901680, 26684695, 30075139 and 2 more]; RPL12 (IntAct/CORUM) [PMID 12777385, 14681386, 14681455, 25901680, 26684695, 30075139 and 2 more]; RPL13 (IntAct/CORUM) [PMID 12777385, 14681386, 14681455, 25901680, 26684695, 30075139 and 2 more]; RPL13A (IntAct/CORUM) [PMID 12777385, 14681386, 14681455, 25901680, 26684695, 30075139 and 2 more]; RPL14 (IntAct/CORUM) [PMID 12777385, 14681386, 14681455, 25901680, 26684695, 30075139 and 2 more]; RPL15 (IntAct/CORUM) [PMID 12777385, 14681386, 14681455, 25901680, 26684695, 30075139 and 2 more]; RPL17 (IntAct/CORUM) [PMID 12777385, 14681386, 14681455, 25901680, 26684695, 30075139 and 2 more]; RPL18 (IntAct/CORUM) [PMID 12777385, 14681386, 14681455, 25901680, 26684695, 30075139 and 2 more]; RPL18A (IntAct/CORUM) [PMID 12777385, 14681386, 14681455, 25901680, 26684695, 30075139 and 2 more]; RPL19 (IntAct/CORUM) [PMID 12777385, 14681386, 14681455, 25901680, 26684695, 30075139 and 2 more]; RPL21 (IntAct/CORUM) [PMID 12777385, 14681386, 14681455, 25901680, 26684695, 30075139 and 2 more]; RPL22 (CORUM) [PMID 12777385, 14681386]; RPL23 (IntAct/CORUM) [PMID 12777385, 14681386, 14681455, 25901680, 26684695, 30075139 and 2 more].
RPL9P8 is in a complex with RPL23A (IntAct/CORUM) [PMID 12777385, 14681386, 14681455, 25901680, 26684695, 30075139 and 2 more]; RPL24 (IntAct/CORUM) [PMID 12777385, 14681386, 14681455, 25901680, 26684695, 30075139 and 2 more]; RPL26 (CORUM) [PMID 12777385, 14681386]; RPL27 (IntAct/CORUM) [PMID 12777385, 14681386, 14681455, 25901680, 26684695, 30075139 and 2 more]; RPL27A (IntAct/CORUM) [PMID 12777385, 14681386, 14681455, 25901680, 26684695, 30075139 and 2 more]; RPL28 (IntAct/CORUM) [PMID 12777385, 14681386, 14681455, 25901680, 26684695, 30075139 and 2 more]; RPL29 (IntAct/CORUM) [PMID 12777385, 14681386, 14681455, 25901680, 26684695, 30075139 and 2 more]; RPL3 (IntAct/CORUM) [PMID 12777385, 14681386, 14681455, 25901680, 30075139]; RPL30 (IntAct/CORUM) [PMID 12777385, 14681386, 14681455, 25901680, 26684695, 30075139 and 2 more]; RPL31 (IntAct/CORUM) [PMID 12777385, 14681386, 14681455, 25901680, 26684695, 30075139 and 2 more]; RPL32 (IntAct/CORUM) [PMID 12777385, 14681386, 14681455, 25901680, 26684695, 30075139 and 2 more]; RPL34 (IntAct/CORUM) [PMID 14681386, 14681455, 25901680, 26684695, 30075139, 34081545 and 1 more]; RPL35 (IntAct/CORUM) [PMID 12777385, 14681386, 14681455, 25901680, 26684695, 30075139 and 2 more]; RPL35A (IntAct/CORUM) [PMID 12777385, 14681386, 14681455, 25901680, 26684695, 30075139 and 2 more]; RPL36 (IntAct/CORUM) [PMID 12777385, 14681386, 14681455, 25901680, 26684695, 30075139 and 2 more]; RPL36A (IntAct/CORUM) [PMID 12777385, 14681386, 14681455, 25901680, 26684695, 30075139 and 2 more]; RPL37 (IntAct/CORUM) [PMID 14681386, 14681455, 25901680, 26684695, 30075139, 34081545 and 1 more]; RPL37A (IntAct/CORUM) [PMID 12777385, 14681386, 14681455, 25901680, 26684695, 30075139 and 2 more]; RPL38 (IntAct/CORUM) [PMID 14681386, 14681455, 25901680, 26684695, 30075139, 34081545 and 1 more]; RPL39 (IntAct/CORUM) [PMID 12777385, 14681386, 14681455, 25901680, 26684695, 30075139 and 2 more]; RPL39L (IntAct) [PMID 14681455, 25901680, 30075139]; RPL3L (IntAct) [PMID 14681455, 25901680, 26684695, 30075139, 34081545, 36517592]; RPL4 (IntAct/CORUM) [PMID 12777385, 14681386, 14681455, 25901680, 26684695, 30075139 and 2 more]; RPL41 (IntAct/CORUM) [PMID 14681386, 14681455, 25901680, 26684695, 30075139, 34081545 and 1 more]; RPL5 (IntAct/CORUM) [PMID 12777385, 14681386, 14681455, 25901680, 26684695, 30075139 and 2 more].
RPL9P8 is in a complex with RPL6 (IntAct/CORUM) [PMID 12777385, 14681386, 14681455, 25901680, 26684695, 30075139 and 2 more]; RPL7 (IntAct/CORUM) [PMID 12777385, 14681386, 14681455, 25901680, 26684695, 30075139 and 2 more]; RPL7A (IntAct/CORUM) [PMID 12777385, 14681386, 14681455, 25901680, 26684695, 30075139 and 2 more]; RPL8 (IntAct/CORUM) [PMID 12777385, 14681386, 14681455, 25901680, 26684695, 30075139 and 2 more]; RPLP0 (IntAct/CORUM) [PMID 12777385, 14681386, 14681455, 25901680, 26684695, 30075139 and 2 more]; RPLP1 (IntAct/CORUM) [PMID 12777385, 14681386, 14681455, 25901680, 26684695, 30075139 and 2 more]; RPLP2 (IntAct/CORUM) [PMID 12777385, 14681386, 14681455, 25901680, 26684695, 30075139 and 2 more]; RPS10 (CORUM) [PMID 14681386]; RPS11 (CORUM) [PMID 12777385, 14681386]; RPS12 (CORUM) [PMID 12777385, 14681386]; RPS13 (CORUM) [PMID 12777385, 14681386]; RPS14 (CORUM) [PMID 12777385, 14681386]; RPS15 (CORUM) [PMID 12777385, 14681386]; RPS15A (CORUM) [PMID 12777385, 14681386]; RPS16 (CORUM) [PMID 12777385, 14681386]; RPS17 (CORUM) [PMID 12777385, 14681386]; RPS18 (CORUM) [PMID 12777385, 14681386]; RPS19 (CORUM) [PMID 14681386]; RPS2 (CORUM) [PMID 12777385, 14681386]; RPS20 (CORUM) [PMID 14681386]; RPS21 (CORUM) [PMID 14681386]; RPS23 (CORUM) [PMID 12777385, 14681386]; RPS24 (CORUM) [PMID 12777385, 14681386]; RPS25 (CORUM) [PMID 14681386]; RPS26 (CORUM) [PMID 14681386].
RPL9P8 is in a complex with RPS27 (CORUM) [PMID 14681386]; RPS27A (CORUM) [PMID 14681386]; RPS28 (CORUM) [PMID 14681386]; RPS29 (CORUM) [PMID 12777385, 14681386]; RPS3 (CORUM) [PMID 14681386]; RPS3A (CORUM) [PMID 12777385, 14681386]; RPS4X (CORUM) [PMID 14681386]; RPS4Y1 (CORUM) [PMID 14681386]; RPS5 (CORUM) [PMID 14681386]; RPS6 (CORUM) [PMID 12777385, 14681386]; RPS7 (CORUM) [PMID 12777385, 14681386]; RPS8 (CORUM) [PMID 12777385, 14681386]; RPS9 (CORUM) [PMID 12777385, 14681386]; RPSA (CORUM) [PMID 14681386]; RSL1D1 (CORUM) [PMID 12777385]; SCYL2 (CORUM) [PMID 12777385]; SLC25A5 (CORUM) [PMID 12777385]; SNU13 (CORUM) [PMID 12777385]; SRP14 (CORUM) [PMID 12777385]; SRPK1 (CORUM) [PMID 12777385]; TCOF1 (CORUM) [PMID 12777385]; TOP1 (CORUM) [PMID 12777385]; TUBA1A (CORUM) [PMID 12777385]; TUBB1 (CORUM) [PMID 12777385]; TUFM (CORUM) [PMID 12777385].
RPL9P8 is in a complex with U2AF1 (CORUM) [PMID 12777385]; U2AF2 (CORUM) [PMID 12777385]; UBA52 (IntAct/CORUM) [PMID 14681386, 14681455, 25901680, 26684695, 30075139, 34081545 and 1 more]; YBX1 (CORUM) [PMID 12777385].